HP_INCREASED_CIRCULATING_VERY_LONG_CHAIN_FATTY_ACID_CONCENTRATION
Homo sapiens, MSigDB 2026.2.Hs, Human Phenotype Ontology

Increased circulating very long-chain fatty acid concentration. Increased concentration of very long-chain fatty acids in the blood circulation. Very long-chain fatty acids are fatty acids (FAs) with a chain-length of 22 or more carbons. [PMID:9345094]

Exact source: HP:0033643

Members (13):
ABCD1 AMACR AP1S1 BCAP31 DNM1L HSD17B4 LAMB1 PEX12 PEX14 PEX2 PEX26 PEX6 REPS1
